# ZBTB46 (zinc finger and BTB domain containing 46)

Organism: Homo sapiens
Source: ChEA3 tissue library, breast
Content: genes co-expressed with the factor in samples of this tissue

Co-expressed genes (300):
PACS2, FUZ, DNMT3A, IRF2BPL, PHYKPL, DOCK6, MAN2A2, PLXND1, TECPR1, EGFL7, NOTCH4, TCEA2, LIMS2, DGAT1, LRP3, KANK3, NPEPL1, HIC1, STAB1, DCHS1, AC255361.1, DLL4, RMND5B, CFAP410, CASKIN1,
AP4M1, TNS2, PALM, SPOUT1, BRF1, SNX21, EXOC3L1, SLC2A4RG, RAB11FIP3, ADCY4, ROBO4, BAIAP3, SAMD11, TNRC6C, NPRL3, NOS3, PNPLA2, RASA4B, ZBTB7A, RP4-583P15.15, TCF25, ARHGEF10L, KIF26A, CASKIN2, TAF1C,
DNASE1, ARHGEF15, HSPA12B, SOX18, SH2D3C, CRIP2, CBX7, SPPL2B, TIE1, RASIP1, ADGRL1, TLE2, SHC2, SEMA3G, VWF, MCF2L, TBKBP1, LTBP3, AMDHD2, CDH5, TSC2, AHDC1, ZNF579, PDE2A, PKD1,
MAU2, OBSL1, NOTCH3, MT-ATP6, DIPK1B, LMF1, FLT4, RTEL1-TNFRSF6B, SYNPO, MAVS, PPP1R37, ZNF213, RASA4, ITGA7, CNNM3, ARFGAP1, SLC29A4, ADGRA2, BICRA, SGSM2, COL18A1, PHC1, AL513122.2, GJA4, SH3GLB2,
XRCC1, SCRN2, TUBGCP6, URAHP, RXRA, TNS1, FES, MAN2C1, SOX11, DYNC2I1, ABCA2, MGLL, NFIC, AC138969.4, LIME1, PKD1P1, RNF31, ZNF646, BRD3, MXD4, VPS51, SLC5A2, PPP1R12C, RP11-1212A22.1, VASH1,
PKD1P6, RP11-514P8.6, DMPK, JMJD7-PLA2G4B, YPEL3, MTMR9LP, EIF5AL1, PDZD4, USP42, OGFR, MYH14, MAP3K11, RNPEPL1, AQP1, MYO15B, RP11-291L22.9, JMJD8, ZNF467, SCAPER, MIB2, FBRSL1, ABHD17A, ENG, EPB41L1, ADAMTS10,
RERE, EHMT2, CLCN7, DGKZ, NPR1, VAMP2, FHIP2B, LTBP4, PDK2, DRC4, SYNGR1, RP11-958N24.1, ZNF316, MED16, PABPN1, E4F1, AOC3, DDTL, TNRC18, HPS1, PPP1R3E, HDAC5, ZNF512B, PLVAP, ZNF276,
ARHGEF17, APBB3, THTPA, TNXB, ATN1, SEMA4C, SIX5, ACAP3, DIPK2B, LCMT2, EML3, TRIOBP, INTS1, UNK, RAMP2, CTBP1, ATG4B, GDPD5, CBX6, GRK2, NCOR2, ALDH16A1, FLYWCH1, RBBP8NL, METRNL,
MSRB2, ZFPM1, ULK1, MAMDC4, ABTB1, RP11-354K4.1, DOC2A, RRN3P3, GLIS2, ADCY5, UBXN11, PTPRS, SPATA2, POLD4, CLEC14A, MIDN, WBP1, PCED1A, CATSPERH, TNK2, PTOV1, PFKL, CABP7, NDUFA3, PKDCC,
MT-ND1, RFX1, DALRD3, CLDN5, ZC3H4, TRIM56, ANKRD9, KMT2B, PIP5K1C, CEBPA, CAMK1D, DENND6B, PLEKHH3, WDR90, PRPF6, CD300LG, PPDPF, NUMA1, HDAC10, RHOT2, MPHOSPH8, RP11-484L7.1, ZNF865, ZER1, ZMIZ2,
CIC, KCTD13, RTEL1, RAD9A, ARHGEF40, CXXC5, INPP5E, ADRA2A, CALHM2, CTDSP1, USP20, CNNM2, PELP1, SEMA6C, REPIN1, C20orf204, NOXA1, STK25, SCARF1, MAPK8IP3, HSPG2, ACACB, R3HDM2, LAMA5, RP11-949J7.8,
TP53I13, KMT5C, RGS16, SH3GL1P3, UCKL1, RALGDS, GALT, RGS19, GIGYF1, SMARCD3, SLC19A1, DMWD, LMCD1, SULT1A3, ARHGEF19, DTX3, SIGIRR, SCN4A, ASPNAT, NPDC1, TNFRSF14, RAB40C, NHERF2, RP11-274B21.3, MTA1
